Organism: Homo sapiens
Source: CellMarker 2.0
Tissue: Anogenital tract
Condition: normal

Marker genes (7):
- CD1A (CD1a molecule): review (PMID 31156637)
- CD1C (CD1c molecule): review (PMID 31156637)
- HLA-DR: review (PMID 31156637)
- ITGAE (integrin subunit alpha E): reported as CD103; review (PMID 31156637)
- ITGAM (integrin subunit alpha M): review (PMID 31156637)
- ITGAX (integrin subunit alpha X): review (PMID 31156637)
- SIRPα: review (PMID 31156637)

Cell type: Conventional dendritic cell 2(cDC2), Anogenital tract
Papers: Human Dendritic Cell Subsets, Ontogeny, and Impact on HIV Infection. Frontiers in immunology 2019 (PMID 31156637)
